# regulation of actin cytoskeleton organization

Organism: Gallus gallus
Source: Gene Ontology annotations
Aspect: biological process
Evidence codes: IBA biological aspect of ancestor; IEA electronic annotation; ISS sequence or structural similarity

Any process that modulates the frequency, rate or extent of the formation, arrangement of constituent parts, or disassembly of cytoskeletal structures comprising actin filaments and their associated proteins.

Genes annotated directly (7):
- CRK (CRK proto-oncogene, adaptor protein): involved in, ISS; IEA
- ROCK2 (Rho associated coiled-coil containing protein kinase 2): involved in, IEA; IBA
- MLST8 (MTOR associated protein, LST8 homolog): involved in, IBA; IEA
- EPHA3 (EPH receptor A3): involved in, IEA; ISS
- EFNA5 (ephrin A5): involved in, IBA; IEA; ISS
- SH3BP1 (SH3 domain binding protein 1): involved in, IBA; IEA
- FAM107A (family with sequence similarity 107 member A): involved in, IBA; IEA

Genes annotated directly: involved in, IEA (26):
PRKCE DIXDC1 ITGB3 ABL1 CDC42 TWF2 CDK10 BAIAP2L1 HCK TGFB2 BST1 RALA IQGAP2 BAIAP2 ARHGAP18 HRAS HIP1R CCDC88A TESK1 PTK2B TRPM2 DMTN CSF1R RAPGEF3 PDGFRB
MTOR

Genes annotated directly: involved in, IBA (24):
- ARAP2 (ArfGAP with RhoGAP domain, ankyrin repeat and PH domain 2)
- ARAP3 (ArfGAP with RhoGAP domain, ankyrin repeat and PH domain 3)
- ARHGAP17 (Rho GTPase activating protein 17)
- ARHGAP44 (Rho GTPase activating protein 44)
- ARHGEF16 (Rho guanine nucleotide exchange factor 16)
- ARHGEF26 (Rho guanine nucleotide exchange factor 26)
- ARHGEF5 (Rho guanine nucleotide exchange factor 5)
- CIT (citron rho-interacting serine/threonine kinase)
- FNBP1L (formin binding protein 1 like)
- LOC107056274 (rho-related BTB domain-containing protein 2-like)
- NAA20 (N(alpha)-acetyltransferase 20, NatB catalytic subunit)
- NGEF (neuronal guanine nucleotide exchange factor)
- PAK1 (p21 (RAC1) activated kinase 1)
- PAK3 (p21 (RAC1) activated kinase 3)
- RAC1 (ras-related C3 botulinum toxin substrate 1 (rho family, small GTP binding protein Rac1))
- RAC2 (ras-related C3 botulinum toxin substrate 2 (rho family, small GTP binding protein Rac2))
- RHOA (ras homolog family member A)
- RHOBTB1 (Rho related BTB domain containing 1)
- RHOC (ras homolog family member C)
- RHOD (ras homolog family member D)
- RHOG2 (RHOG family member 2)
- RND2 (Rho family GTPase 2)
- RND3 (Rho family GTPase 3)
- SIGLEC15 (sialic acid binding Ig like lectin 15)

Further genes annotated to more specific terms (142):
- TMOD3 (tropomodulin 3)
- CRACD (capping protein inhibiting regulator of actin dynamics)
- PLEKHH2 (pleckstrin homology, MyTH4 and FERM domain containing H2)
- PFN2 (profilin 2)
- GBA2 (glucosylceramidase beta 2)
- PLEK (pleckstrin)
- CAV3 (caveolin 3)
- HAX1 (HCLS1 associated protein X-1)
- DBN1 (drebrin 1)
- CARMIL1 (capping protein regulator and myosin 1 linker 1)
- CTTN (cortactin)
- FER (fer (fps/fes related) tyrosine kinase)
- C9orf72 (C9orf72-SMCR8 complex subunit homolog)
- LOC107056280 (drebrin-like)
- SVIL (supervillin)
- SSH3 (slingshot protein phosphatase 3)
- CGNL1 (cingulin like 1)
- KANK3 (KN motif and ankyrin repeat domains 3)
- VIL1 (villin 1)
- FERMT2 (fermitin family member 2)
- LMOD2 (leiomodin 2)
- LMOD1 (leiomodin 1)
- A0A8V1AH72
- ECT2 (epithelial cell transforming 2)
- FLII (FLII, actin remodeling protein)
- NCKAP1 (NCK associated protein 1)
- C15orf62 (C15orf62 homolog)
- CYFIP1 (cytoplasmic FMR1 interacting protein 1)
- ARFIP2 (ADP ribosylation factor interacting protein 2)
- ARHGEF18 (Rho guanine nucleotide exchange factor 18)
- MYO3AL (myosin IIIA-like)
- VASP (vasodilator-stimulated phosphoprotein)
- EVL (Enah/Vasp-like)
- SLIT2 (slit guidance ligand 2)
- SPTBN2 (spectrin beta, non-erythrocytic 2)
- GSN (gelsolin)
- WDR63 (WD repeat domain 63)
- WASF3L (WASP family member 3 like)
- CAPZA2 (capping actin protein of muscle Z-line alpha subunit 2)
- PFN3 (profilin 3)
- KANK4 (KN motif and ankyrin repeat domains 4)
- ARPC5L (actin related protein 2/3 complex subunit 5 like)
- PIK3R1 (phosphoinositide-3-kinase regulatory subunit 1)
- LATS1 (large tumor suppressor kinase 1)
- WASHC5 (WASH complex subunit 5)
- SERPINF2 (serpin family F member 2)
- SYNPO2 (synaptopodin 2)
- GPR65 (G protein-coupled receptor 65)
- DBNL (drebrin like)
- CAPZA1 (capping actin protein of muscle Z-line alpha subunit 1)
- HSPB1 (heat shock protein family B (small) member 1)
- VILL (villin like)
- PPM1F (protein phosphatase, Mg2+/Mn2+ dependent 1F)
- FAM49B (family with sequence similarity 49 member B)
- SPTB (spectrin beta, erythrocytic)
- INPP5K (inositol polyphosphate-5-phosphatase K)
- MYO3B (myosin IIIB)
- NCKAP1L (NCK associated protein 1 like)
- CORO1B (coronin 1B)
- LIMK1 (LIM domain kinase 1)
- ARHGEF10 (Rho guanine nucleotide exchange factor 10)
- FHOD3 (formin homology 2 domain containing 3)
- SYNPO2L (synaptopodin 2 like)
- RGCC (regulator of cell cycle)
- ARHGAP6 (Rho GTPase activating protein 6)
- ARHGAP28 (Rho GTPase activating protein 28)
- BAIAP2L2 (BAI1 associated protein 2 like 2)
- PDXP (pyridoxal phosphatase)
- ARPC5 (actin related protein 2/3 complex subunit 5)
- EPHA1 (EPH receptor A1)
- ADD2 (adducin 2)
- SCIN (scinderin)
- ARFGEF1 (ADP ribosylation factor guanine nucleotide exchange factor 1)
- SSH2 (slingshot protein phosphatase 2)
- SYNPO (synaptopodin)
- ARFIP1 (ADP ribosylation factor interacting protein 1)
- CAPG (capping actin protein, gelsolin like)
- ADD3 (adducin 3 (gamma))
- TMOD4 (tropomodulin 4)
- TWF1 (twinfilin actin binding protein 1)
- HCLS1 (hematopoietic cell-specific Lyn substrate 1)
- MYLK (myosin light chain kinase)
- A0A8V0ZUU8
- CYFIP2 (cytoplasmic FMR1 interacting protein 2)
- KANK1 (KN motif and ankyrin repeat domains 1)
- BMP10 (bone morphogenetic protein 10)
- APOA1 (apolipoprotein AI)
- A0A8V1AFM6
- WHAMM (WAS protein homolog associated with actin, golgi membranes and microtubules)
- LMOD3 (leiomodin 3)
- PPM1E (protein phosphatase, Mg2+/Mn2+ dependent 1E)
- ARHGEF10L (Rho guanine nucleotide exchange factor 10 like)
- WASF2 (WAS protein family member 2)
- MYO3A (myosin IIIA)
- FCHSD2 (FCH and double SH3 domains 2)
- CDC42EP4 (CDC42 effector protein 4)
- TGFBR2 (transforming growth factor beta receptor 2)
- SWAP70 (switching B cell complex subunit SWAP70)
- AP1AR (adaptor related protein complex 1 associated regulatory protein)
- PICK1 (protein interacting with PRKCA 1)
- SPTBN1 (spectrin beta, non-erythrocytic 1)
- PAK2 (p21 (RAC1) activated kinase 2)
- ACTN2 (actinin alpha 2)
- CTNNA2 (catenin alpha 2)
- LIMA1 (LIM domain and actin binding 1)
- GMFB (glia maturation factor beta)
- CAPZB (capping actin protein of muscle Z-line beta subunit)
- NF2 (neurofibromin 2)
- MYOC (myocilin)
- ADD1 (adducin 1)
- RHPN1 (rhophilin Rho GTPase binding protein 1)
- DLC1 (DLC1 Rho GTPase activating protein)
- FCHSD1 (FCH and double SH3 domains 1)
- RAB40B (RAB40B, member RAS oncogene family)
- FHOD1 (formin homology 2 domain containing 1)
- MYL1 (myosin, light chain 1, alkali; skeletal, fast)
- ITGB1BP1 (integrin subunit beta 1 binding protein 1)
- PHLDB2 (pleckstrin homology like domain family B member 2)
- WASF3 (WASP family member 3)
- ABITRAM (actin binding transcription modulator)
- TENM1 (teneurin transmembrane protein 1)
- NCK1 (NCK adaptor protein 1)
- ASAP3 (ArfGAP with SH3 domain, ankyrin repeat and PH domain 3)
- RHPN2 (rhophilin Rho GTPase binding protein 2)
- PROX1 (prospero homeobox 1)
- CDC42EP2 (CDC42 effector protein 2)
- ARF6 (ADP ribosylation factor 6)
- TGFB3 (transforming growth factor beta 3)
- BAG4 (BAG cochaperone 4)
- MTPN (myotrophin)
- PARK2 (parkin RBR E3 ubiquitin protein ligase)
- CDC42EP3 (CDC42 effector protein 3)
- LOC419677 (protein FAM49A-like)
- TMOD2 (tropomodulin 2)
- SH3PXD2B (SH3 and PX domains 2B)
- TMOD1 (tropomodulin 1)
- SSH1 (slingshot homolog 1 (Drosophila))
- RLTPR (RGD motif, leucine rich repeats, tropomodulin domain and proline-rich containing)
- CYRIA (CYFIP related Rac1 interactor A)
- NRP1 (neuropilin 1)
- CAPZA3 (capping actin protein of muscle Z-line alpha subunit 3)
- CDC42EP1 (CDC42 effector protein 1)

Identifier: GO:0032956
Synonyms: regulation of actin cytoskeleton organisation
Parent terms: is a regulation of actin filament-based process; is a regulation of cytoskeleton organization
Regulates: regulates actin cytoskeleton organization
Child terms with annotated genes: regulation of actin filament length (92); regulation of myosin II filament organization (1); regulation of actomyosin structure organization (53); regulation of actin filament organization (150)
